Organism: Homo sapiens
Source: Probes & Drugs

Targets (4):
- CAVIN4 (caveolae associated protein 4): covalent
- MURB: covalent
- MURD: covalent
- MURE: covalent

Compound: PD138910
